Organism: Homo sapiens
Source: COMPARTMENTS (Jensen lab), experiments channel; confidence from 1 to 5
Aspect: cellular component

Genes annotated directly: confidence 2, HPA (790):
ZNF706, CSDE1, ZSWIM1, TAFAZZIN, SMG9, ARHGAP33, DNAH6, GLE1, LGALS1, CCDC107, SH3BGR, DFFA, KLHL41, ERBB3, BCAR3, EIF4B, ZCCHC3, WNT8A, TRPM4, FCAR, NHSL3, PDHX, ABCB11, NF2, CLDN4,
LAX1, PCBD2, PDE4D, PLAU, DNAJB4, ZSWIM8, KIF17, COQ8B, FLNB, PNCK, FAM193A, CALML5, ABHD3, FABP5, TOLLIP, MCOLN1, TES, USP20, YES1, ACTR6, CREB5, VASP, HSH2D, ANKEF1, MNMIP1,
ZNF646, ACAP2, FYB1, TMEM266, ITSN2, SLC30A1, SERPINB3, CCBE1, FABP2, PDCD2, B2M, DNAJC9, PRR7, BTN2A1, KIAA1958, BLOC1S6, LIG4, NSL1, LPIN2, LRRC71, HMGCS1, VIL1, EXOC1, ARK2C, HELZ,
FLNA, TWF2, DAAM1, TRMT1, VPS50, OCIAD2, RGS10, EPB41L3, NMBR, NUS1, PTPRS, ICAM1, SEPTIN7, INTS12, PDAP1, STX18, PLCB1, SLK, SLC26A8, CAPS, PEAK1, CCDC59, RNF146, IL12RB2, CORO2B,
MYO10, COG3, SCEL, SLC2A1, CFLAR, RC3H1, LRRIQ3, TSG101, ERC1, RSPH3, SRRM3, SLC5A3, CCDC24, SLC16A3, DCUN1D2, TTLL5, CA9, MKRN3, ZNF598, PANX1, CD2AP, SLC1A5, UBR2, RASSF3, HYI,
AKAP11, TBC1D9B, C1QBP, TMEM237, SLC46A1, AFDN, MAP4K1, APBA2, YIPF4, KCNA6, PACRGL, ENAH, BTRC, MMACHC, TXNIP, CUL4B, SLC35F5, FTO, RNF149, WDR53, CHD1L, KDF1, TSHZ2, SNX33, ADAMTSL4,
DHPS, UQCC1, TULP3, ENTREP3, GAPDH, FAS, ADAM12, ZNF503, ATP10D, CDIPT, PTAFR, DDIAS, ENO1, SPN, CLCN6, ZMYND10, ARID2, TRIM69, RASAL2, FILIP1L, MEPCE, LPAR1, APBB1, ITPRID2, SVIL,
PSMC5, CDAN1, PAK1, HENMT1, ACOT9, ALDH3A1, IL7R, SHROOM2, GSTP1, SYNC, TMEM63B, CD81, MLF2, EPB41L2, PTPN12, NSFL1C, SUCLG1, RALGAPA2, CYBC1, MRPL42, DENND6B, ODR4, STK17B, COX6B2, AKT3,
TMEM192, CTSF, ABCG2, TMEM218, ADRM1, RAB27B, STAT2, L1CAM, KATNIP, TMEM43, HSCB, UBE2D2, DOCK2, OLIG2, INCENP, CLMB, SRP72, HINT1, N4BP2, UBAC1, SIX2, NCS1, MCF2L2, EEF2, PACSIN3,
ADD1, PSMD9, CORO2A, ITSN1, ODC1, GCC1, STAMBPL1, FLAD1, RABEPK, C9, DQX1, SLC45A4, ARHGEF1, DENND1C, ZNF20, NUP35, KLC2, PSTPIP2, XPC, RCSD1, PPP1R12B, SH3PXD2B, CFAP299, ANXA1, NPFFR2,
OPHN1, CDK16, SLC19A1, SLC4A1AP, RGP1, FMNL3, PDZD2, XRN1, SMO, DIAPH3, CD4, LRRC7, ZNF783, MIMS2, ESD, ABCD1, AFAP1L2, SRPRB, PRDX6, DSG2, PGD, AVEN, ARID5B, PARP6, S100A14,
RAPSN, JMJD4, EVA1A, FGD1, S100A13, UBTD1, PRRT3, THBS2, UBASH3B, RCCD1, OAS3, UAP1, RPIA, LMTK2, TPRN, EFHC1, AMOTL2, SLC16A2, SORT1, NUP58, ITGB1, SMAP1, ATXN10, KIF19, TNKS,
REPS1, ZNF227, RIPK1, ARHGEF26, AXIN2, SAMHD1, EHBP1L1, DNAJC6, ZHX2, SLC46A3, NMT2, TDO2, TRIML2, AFG1L, SMPD2, IQGAP1, SLCO1B3, HTRA3, ASPSCR1, ANKRA2, FCHSD2, C5AR1, CNTD1, TTF1, LRRC17,
BRCA1, DOCK9, GUCA1A, USPL1, RAB13, CCDC8, DHDDS, XPO6, DUS1L, S100A2, ZNF599, ERV3-1, TXNDC11, ZNF655, NCAM1, PRMT7, GPRC5A, LZTS1, TJP2, GPI, BCORL1, ABCC3, BLVRB, PAWR, GPRASP3,
CGN, CFAP418, PDLIM5, ENKD1, EIF5, RASSF1, GSR, CD99L2, FARS2, CD9, CAVIN1, FSD1L, KIF26B, KCNH1, CCDC69, USP2, CNOT12, ABCC1, ACTN1, FASN, MYO9A, QKI, SLC7A5, PPP1R16A, BAIAP2L1,
AMDHD1, ARHGEF11, GINM1, KMT2D, SLC43A1, CEP57L1, DPYSL2, PAPPA, ANKRD13A, TTC23, SRPK1, TRAPPC14, RBM33, KIF18B, FLNC, CDV3, ORC2, SNCG, KANSL2, CAD, ROM1, MICAL1, PHACTR4, NUDCD3, DCTN6,
PROSER2, FBXO38, RDX, GCA, PARP14, CRKL, NIBAN2, OSBPL10, RSBN1L, ARL3, OGT, NIBAN1, TMEM186, CST6, CIP2A, EDNRB, BAIAP2, CBY2, EHBP1, PTCD3, SCAMP4, CFAP410, MADD, EEF1AKMT1, PLCD4,
PPP1CB, UBAP1, MAP3K21, OR8S1, ZNF518B, HAPLN3, PLD1, MFAP1, SLC9A3, SMAGP, LY6K, LRRC14, ACLY, PIGQ, DDX50, USP4, NDUFAF6, PTPRN2, TGM2, PRPF40B, STRAP, CX3CL1, CCDC112, TASP1, CEP89,
HYLS1, CTNND1, RASAL1, CCAR2, CMTM4, TDRKH, MPHOSPH9, USP21, MYO1C, CFAP97, MPHOSPH8, ATG3, ATP2B1, TMEM97, DCAF16, VWA5B1, PRKCA, GTSE1, SNX9, SCNN1D, RAB8A, OLIG3, SIN3B, SUGT1, SQLE,
ZNF277, PKM, RAB23, KLF9, SLC4A2, TRIM71, MARCHF10, PFDN1, HDAC8, ITGA3, LMCD1, MUC1, ARHGAP23, TRDN, RNF114, GLRX3, CRLF3, ADCK5, LIMA1, HMOX1, NCKAP5, CCNT2, SYMPK, SEPTIN3, RIOK3,
CFL2, FANCI, PDS5A, CDH4, SUPT6H, ATOX1, CFAP157, HOMER3, FLACC1, NR2C1, HIC2, LLGL1, PCDHB4, EBAG9, EFCAB7, CHD9, FIGN, TCHP, SPATC1L, CLTB, C10orf90, ZSCAN22, CNNM4, RSAD1, PALM,
DCBLD2, FLCN, LRRFIP1, PLEKHO2, DBN1, CASP4, ARB2A, GLRX, C14orf93, BTN3A3, CEP295, PALLD, LYST, SIGLEC10, BZW2, SLC36A4, HERPUD1, BCAR1, GNG2, NFE2L2, TADA2B, AMACR, IQGAP2, RAB3GAP2, DNAAF1,
CRYAB, CEP15, MET, ZC3H11A, STIP1, MTPN, F13A1, NGEF, PPP2R1B, PHGDH, MMP15, MCAM, LRRC69, CNKSR2, MARCHF7, UBE2D1, RASD2, SLC9A1, GPATCH2, AAK1, PKD2L2, TEKT2, WDR12, LASP1, PIGB,
SLC39A14, SIPA1L1, C8orf33, ANO2, DENND10, HUNK, NT5E, SYT4, SAAL1, CATSPER2, ZNF397, RTL4, ZNF717, PDIA5, ASPM, ARFGAP2, DRC8, EHMT1, ITGB7, ZBTB33, SLC41A3, BFSP1, COL16A1, TBC1D30, FBLN7,
DAB2, GOLPH3L, LRRC45, UBE2C, IKZF5, NMT1, UBE2S, KATNB1, SDE2, SKA3, UBE2D4, CCDC97, BASP1, COX7A2L, TBCE, UTRN, DDX23, CYP20A1, CD79B, ETNK1, CCDC81, NHERF1, PPP6R3, PTPN4, PAFAH1B2,
SMAD1, ARL6, GFRA3, CCNYL1, PPP1R13B, CCDC144NL, ZC3H12A, TYW3, PHF20L1, OBSCN, KCNC2, ZDHHC20, ZNF620, NEO1, AMPH, VCPIP1, IL13, MPL, PIP5K1A, ADAM2, HSPB1, PLTP, KNTC1, PRKCZ, EFR3A,
ELMO3, BOC, WASF2, TM2D2, ANKIB1, PIGN, METAP2, WDR6, SPHK1, IKZF3, CCDC15, TTC17, MDH2, AFAP1L1, CKAP2L, CKAP5, BLTP3B, PDZD8, FZD1, ITGB8, LONRF1, AKAP10, ATP2B4, ARHGAP18, SFN,
AADAT, C1orf74, MARCKS, LRBA, SFSWAP, UBQLN2, ROBO1, ARHGAP40, FKBP2, DRC4, PLAA, TEX35, C1orf35, LZTS2, LAMA4, CD46, HROB, SPART, SCRIB, GFOD1, NHERF2, BICD2, DDAH1, SLC38A7, ATP2B3,
CCT3, FEN1, ADPRHL1, TMEM245, LRP12, AHNAK, NFKBIA, LAMTOR1, PAK1IP1, ANKRD45, BACE1, ADAM10, FAIM, KLK10, FZD6, NCK1, PCDHAC2, STX4, MIB1, FSCN1, TP53BP2, AP3B2, NKTR, KIF26A, ARMC12,
EPB41L5, EXOC7, GPATCH1, CDC42EP4, MSH6, MCMBP, NUDT16L1, EPB41, FBN1, SLC17A5, RNF145, ARHGEF12, IL6ST, CDH1, GADL1, GRAMD1A, FHIT, SPINT1, ACHE, CALD1, EPS8L2, NGFR, BRPF1, PPFIBP1, BSDC1,
ATP6AP1, DDX60L, TDG, PDCD7, TPD52, PPTC7, TIGD7, ACIN1, EIF2B3, ITGA7, FNIP2, CAST, CCDC62, ING1, LRRFIP2, UPF3A, ENO3, GCLM, ATIC, SHANK1, ZNF185, RPGRIP1L, AHNAK2, FBLN5, CXADR,
RRM1, MRNIP, ERBB2, ERBIN, IL16, BBS4, LNX2, ZNF2, MTM1, PPP1R42, TMEM222, SP3, YOD1, SSH1, SNAP23

Genes annotated directly: confidence 1, HPA (337):
ABCA7, ABCB4, ABCC4, ABCC6, ABTB1, ACOX1, ADD3, ADSS2, AGGF1, AGRN, AKTIP, ALDH1A3, AMIGO2, ANK2, ANKRD11, ANKRD42, ANO1, ANXA13, APOB, ARF1, ARHGAP22, ARHGAP29, ARHGAP36, ARHGEF28, ARL14EP,
ARL4C, ARMCX5, ARVCF, ASAP1, ASH2L, ATG13, ATP13A3, ATP23, ATP6V0A2, ATP8B1, AVPI1, BBOF1, BFSP2, BMPR2, BNC2, BNIP2, BORCS5, BST2, BTBD8, C17orf58, C3orf38, CAP2, CARNMT1, CCDC83, CCND3,
CCSAP, CD38, CD47, CDC42EP1, CDC42SE2, CDCA5, CDH2, CELSR1, CFAP251, CHMP2A, CHMP6, CIAO3, CIB1, CLBA1, CLEC16A, CLMP, COBL, COBLL1, COL6A2, COMTD1, COPRS, CRIP2, CROCC, CRTC1, CRYL1,
CTNNBIP1, CTPS1, CTSV, CTXN1, DDI2, DENND1B, DHRS7B, DIS3L, DKK3, DMKN, DYNC1LI1, EDNRA, EEIG2, EIF2B2, EIF5B, EPB41L4B, ERAP1, ERCC4, ERCC6L, ERLIN2, FAM222A, FANCG, FBRSL1, FBXO46, FHL1,
FLT4, FMNL2, FTCD, GNAI2, GNAS, GPBP1, GPBP1L1, GPCPD1, GPR156, GPR157, GPRIN1, GPX4, GRK3, GRK5, GSDMA, HAUS7, HCFC2, HDAC3, HIP1R, HOMER2, HRH1, HSPG2, HYCC1, IFI30, IFRD1,
IL15RA, IL21R, ING5, IRAK4, ITGB5, JAG1, JAZF1, JMY, KCNS3, KIF13B, KIF5C, KIRREL1, KLF5, KLHL7, KNOP1, KPTN, KRTAP25-1, L3MBTL1, LGALS3, LGR6, LIF, LONRF3, LRCH2, LRRC23, LSR,
MAP2K1, MAP4K5, MBD3L1, MCTS1, MDGA1, ME1, MED28, METAP1, METTL15, MFSD2A, MLH1, MLST8, MMP10, MYB, MYBL1, MYH9, MYO1B, MYOF, NAB1, NAIF1, NAPG, NEDD1, NEDD9, NELL2, NFATC2,
NFX1, NMB, NPL, NPR1, NPRL2, NTSR1, NUAK2, NUBP1, NUP43, NVL, OCLN, OLR1, ORC1, ORC6, OSCP1, OSGEP, OTULIN, PALM3, PALS1, PCDH17, PCDHB6, PCLO, PDGFC, PEBP1, PFAS,
PGAP3, PGRMC2, PGS1, PHLDA1, PHLDB3, PIGX, PIRT, PKIG, PKN2, PKP1, PLCD3, PLEKHA4, PLPPR5, PODXL, POLE, POLR3F, PPM1F, PPP1CA, PPP4C, PRC1, PRICKLE3, PRKCH, PRKD1, PRPF19, PRRC2A,
PRTG, PSMA4, PSMC6, PTPRJ, PVR, PXK, PYGB, QTRT1, RAPH1, RBBP8NL, RELL1, RELN, RET, RFLNB, RHOA, RIC8A, RIF1, RILPL1, RIOK2, RNF166, RPE, RPS6KA2, RRP8, RTN4R, RYR2,
S100A12, S100A16, SAMD4A, SDC2, SDC4, SEMA3C, SETDB1, SETDB2, SHTN1, SIPA1, SIRT2, SLC22A14, SLC38A5, SLC38A6, SLC3A2, SLC4A7, SLC7A6, SNRK, SOCS5, SORBS1, SORCS1, SORL1, SPATA12, SPATA2L, SPG11,
SRA1, SRC, SRD5A3, SRFBP1, SSH3, STAG2, STAMBP, STOML2, STUB1, SUCLG2, SURF2, TACSTD2, TANK, TAPT1, TBC1D5, TBCK, TCP1, TENT4B, TEX9, TFDP2, TICAM1, TIMD4, TJP1, TLN1, TMEM205,
TMEM258, TNFRSF12A, TOM1, TRAF7, TRAPPC13, TRIM38, TRIM44, TRIP6, TRMT10B, TSC1, TSPYL2, TTLL12, UBE2QL1, UBE3C, UBXN10, ULBP2, UQCC6, VANGL1, VPS8, VSIG4, VWCE, WBP4, WDFY3, WIPF2, WWP1,
XRCC5, YTHDC1, ZDBF2, ZDHHC5, ZFP90, ZFYVE28, ZIC4, ZNF18, ZNF688, ZNF79, ZNF839, ZRANB3

Genes annotated directly: confidence 3, HPA (18):
- ADA (adenosine deaminase)
- AKAP12 (A-kinase anchoring protein 12)
- BAG3 (BAG cochaperone 3)
- CCDC124 (coiled-coil domain containing 124)
- CD44 (CD44 molecule (IN blood group))
- CORO1B (coronin 1B)
- CTNNB1 (catenin beta 1)
- EGFR (epidermal growth factor receptor)
- EZR (ezrin)
- HPS3 (HPS3 biogenesis of lysosomal organelles complex 2 subunit 1)
- JPT2 (Jupiter microtubule associated homolog 2)
- LCP1 (lymphocyte cytosolic protein 1)
- MAP4 (microtubule associated protein 4)
- MISP (mitotic spindle positioning)
- MSN (moesin)
- PYGL (glycogen phosphorylase L)
- SCIN (scinderin)
- SLC16A1 (solute carrier family 16 member 1)

Term: plasma membrane
The membrane surrounding a cell that separates the cell from its external environment. It consists of a phospholipid bilayer and associated proteins.
Identifier: GO:0005886
Synonyms: cell membrane; cellular membrane; cytoplasmic membrane; plasmalemma
Parent terms: is a membrane; part of cell periphery
